Organism: Caenorhabditis elegans
Source: Alliance of Genome Resources disease annotations
Evidence codes: IEA electronic annotation

Associated genes (1):
- inpp-4B (PH domain-containing protein): implicated via orthology, IEA based on INPP4A (Hsa)

Disease: neurodevelopmental disorder with growth impairment, quadriparesis, and poor or absent speech
An autosomal recessive intellectual developmental disorder characterized by global developmental delay, delayed walking or inability to walk, moderate to profoundly impaired intellectual development with poor or absent speech, and poor overall growth, often with microcephaly that has material basis in homozygous mutation in the INPP4A gene gene on chromosome 2q11.
Identifier: DOID:0070811
Synonyms: NEDGQS
Parent terms: is a autosomal recessive intellectual developmental disorder; is a speech disorder
